Left ventricular noncompaction
Homo sapiens, Human Phenotype Ontology gene annotations

Left ventricular noncompaction (LVNC) is defined by 3 markers: prominent left ventricular (LV) trabeculae, deep intertrabecular recesses, and the thin compacted layer.

Identifier: HP:0030682
Parent terms: is a Abnormal morphology of left ventricular trabeculae

Genes with this phenotype in their diseases (20):
- ACTC1 (actin alpha cardiac muscle 1): dilated cardiomyopathy 1R (OMIM:613424, occasional)
- ACTN2 (actinin alpha 2): dilated cardiomyopathy 1AA (OMIM:612158, occasional)
- CALM2 (calmodulin 2): long QT syndrome 15 (OMIM:616249, 1/5)
- COA6 (cytochrome c oxidase assembly factor 6): cardioencephalomyopathy, fatal infantile, due to cytochrome c oxidase deficiency 4 (OMIM:616501, 1/1)
- DTNA (dystrobrevin alpha): left ventricular noncompaction 1 (OMIM:604169, 7/7)
- HCN4 (hyperpolarization activated cyclic nucleotide gated potassium channel 4): sick sinus syndrome 2, autosomal dominant (OMIM:163800, 6/14)
- LDB3 (LIM domain binding 3): cardiomyopathy, dilated, 2l (OMIM:621237, 1/1); dilated cardiomyopathy 1C (OMIM:601493, occasional)
- MIB1 (MIB E3 ubiquitin protein ligase 1): left ventricular noncompaction 7 (OMIM:615092)
- MIPEP (mitochondrial intermediate peptidase): lethal left ventricular non-compaction-seizures-hypotonia-cataract-developmental delay syndrome (OMIM:617228, 4/4)
- MYBPC3 (myosin binding protein C3): left ventricular noncompaction 10 (OMIM:615396, 6/6)
- MYH7 (myosin heavy chain 7): dilated cardiomyopathy 1S (OMIM:613426, 21/23)
- NONO (non-POU domain containing octamer binding): intellectual developmental disorder, X-linked, syndromic 34 (OMIM:300967)
- NPPA (natriuretic peptide A): Isolated atrial standstill (ORPHA:1344, frequent)
- NRAP (nebulin related anchoring protein): dilated cardiomopathy 2N (OMIM:621595, 1/1)
- PRDM16 (PR/SET domain 16): left ventricular noncompaction 8 (OMIM:615373, 3/3)
- SCN5A (sodium voltage-gated channel alpha subunit 5): Isolated atrial standstill (ORPHA:1344, frequent)
- SDHA (succinate dehydrogenase complex flavoprotein subunit A): dilated cardiomyopathy 1GG (OMIM:613642, 7/15); mitochondrial complex II deficiency, nuclear type 1 (OMIM:252011)
- SDHD (succinate dehydrogenase complex subunit D): Mitochondrial Complex II Deficiency Nuclear Type 3 (OMIM:619167, 1/1)
- TNNT2 (troponin T2, cardiac type): dilated cardiomyopathy 1D (OMIM:601494, 4/4)
- VARS2 (valyl-tRNA synthetase 2, mitochondrial): combined oxidative phosphorylation defect type 20 (OMIM:615917, 1/1)
